Compound: Tris(2-chloroethyl) phosphate
Species: Homo sapiens
Database: DSigDB
Evidence: PubChem bioassay activity

Targets (1):
- ALDH1A1 (aldehyde dehydrogenase 1 family member A1): Potency 28.1838 uM
